Organism: Homo sapiens
Source: DisGeNET, all sources
Class: Disease or Syndrome

Score below 0.1, mostly text-mined (29):
- F2 (coagulation factor II, thrombin)
- KLK3 (kallikrein related peptidase 3)
- HLA-DRB1 (major histocompatibility complex, class II, DR beta 1)
- SH2B2 (SH2B adaptor protein 2)
- ABCA1 (ATP binding cassette subfamily A member 1)
- ANXA5 (annexin A5)
- APOH (apolipoprotein H)
- CYP19A1 (cytochrome P450 family 19 subfamily A member 1)
- F5 (coagulation factor V)
- CFH (complement factor H)
- HLA-DQB1 (major histocompatibility complex, class II, DQ beta 1)
- HMGB1 (high mobility group box 1)
- IFNA1 (interferon alpha 1)
- IFNA13 (interferon alpha 13)
- IL10 (interleukin 10)
- IL17A (interleukin 17A)
- IRF5 (interferon regulatory factor 5)
- MTHFR (methylenetetrahydrofolate reductase)
- P2RX7 (purinergic receptor P2X 7)
- PROC (protein C, inactivator of coagulation factors Va and VIIIa)
- S100A10 (S100 calcium binding protein A10)
- TNF (tumor necrosis factor)
- SKAP2 (src kinase associated phosphoprotein 2)
- PTPN22 (protein tyrosine phosphatase non-receptor type 22)
- IL37 (interleukin 37)
- IL23A (interleukin 23 subunit alpha)
- RBM45 (RNA binding motif protein 45)
- IFNL1 (interferon lambda 1)
- STING1 (stimulator of interferon response cGAMP interactor 1)

Disease: Primary antiphospholipid syndrome
UMLS: C0409980
